# PD137561

Organism: Homo sapiens
Source: Probes & Drugs

Targets (4):
- FGFR1 (fibroblast growth factor receptor 1): covalent; biochemical pActivity 9.55
- FGFR2 (fibroblast growth factor receptor 2): covalent; biochemical pActivity 8.92
- FGFR3 (fibroblast growth factor receptor 3): covalent; biochemical pActivity 8.29
- FGFR4 (fibroblast growth factor receptor 4): covalent; biochemical pActivity 6.57
